Organism: Homo sapiens
Source: Harmonizome dataset GDSC Cell Line Gene Expression Profiles
Set type: cell line
Association: gene-cell line associations by differential expression of gene across cell lines
Measurement: gene expression by microarray

High expression (149):
WNT2, ARHGEF4, HPSE, CXCL13, GRB10, PCK1, LBP, SOX3, SOD3, FOXF1, UGGT2, CENPB, VPS16, SLC5A3, A4GALT, TUBG2, VPS8, GRIA3, CD34, IQSEC2, CLDN10, TGFB3, EFNB2, FBLN1, MICAL3,
ARHGAP26, ADCY8, MRPS6, SOX13, CH25H, EN1, MTCL1, ATG4A, POM121L9P, KIAA1661, TBC1D17, KIF13A, TFE3, CROT, MUM1, ACVR2A, ZDHHC14, ELMO2, TP53I11, EML2, FLOT1, MX2, MX1, COX7A1, CRYAB,
NKX3-2, IFI35, SYNJ2, SLC22A17, ARAF, CDH4, MAGED2, IFI6, CHST8, PSG7, STX10, DIRAS3, DLG5, PSG1, RTL8C, RASSF2, ATP6AP2, PLEKHA4, CA5B, IRF7, DENND2A, NTRK2, CCDC102B, APBA3, PIGT,
MIER2, SAMHD1, LRRC2, ARMCX3, ZMAT5, PEX6, CD70, ZBTB20, HAP1, SPON2, APBB1, LMF2, PLPPR2, RASL12, IGFBP5, PRSS12, TKT, HCN2, SACS, RGS9, LGALS3BP, PTPRA, DOK5, POFUT2, NF2,
SEMA5A, BMP1, USP11, NRSN2, IKBKG, NES, FSCN1, CXCL12, ST3GAL1, PMEPA1, COL4A6, HS3ST3A1, BAALC, DZIP1, HDAC6, CDC25B, CCHCR1, DPF3, RNF216, WBP4, PSG2, PYGB, GDF5, ZCCHC2, EPHA5,
EYA2, IRF3, CACNA1A, CHMP6, MAGED1, XAF1, PANK2, SLC27A3, SRPX2, ATP6AP1, TGFB1, MAN2B1, MAP2K2, SLC12A4, OR7C2, MINAR1, GPS2, TNFRSF9, GNA11, CNR1, ZNF75D, ISG15, FAM50A, ACOX3

Low expression (189):
EEF1B2 ANP32B DNAH3 ZNF747 TEX10 LRAT RPS27A OR2F2 NAA35 RBM19 RPL7A LRPPRC MBD5 XPC SLC2A9 DMC1 HERC3 IMMT GRM1 DUS4L COX7A2L PNMA3 RPL6 GTF2B AGXT
RPL12 AP4E1 RPL4 GLRA3 SLC25A3 RPS3A RPLP0 CD40LG NOP16 MRPL15 MRPS35 PPP1CC KMT2D COG2 NUP133 RAB30 GK2 KLK5 IARS2 ANAPC1 MTSS1 INVS GPR88 WDR33 RPL35A
NVL MGMT ZCCHC4 RPL3 RGS10 PLA2R1 TMEM185B TAF13 RPL9 FASTKD2 RPLP1 UMPS TMEM131 NACA TPRKB ISCA1 NCBP1 ZNF214 RPL10A GCNT3 GMCL1 OXA1L CCT4 CYP2B6 PIP
CELA3A STOML2 CAMK2A RPL30 CLUL1 CLCA1 SPRR1B MAGEA4 TIMM9 ATP5F1B IAPP FBXO28 EIF3A RPL31 CCDC70 ASB7 CUL1 GHRHR GPR173 SRSF7 SUPV3L1 EIF3FP2 STXBP6 RPS12 SBNO1
GLRA1 ATP6V1G1 IRAK3 POLR3B OLFML1 LENEP GLE1 S100A5 RPL32 EPB41L4A NYNRIN CCT2 CPA2 AIMP1 PRMT5 CALB2 KCNC3 PCDHA9 LTBR RPS17 SLC4A1 KRT3 RPL7 EIF3E HNRNPF
MTIF2 RPL35 KCNJ5 RAN STYK1 MOB3B BNIP2 ANKHD1 MS4A3 DDX31 PSMB7 UBA5 HMHB1 MAPKAPK5 RPL24 TTTY2 ANGEL2 GTF3C2 YOD1 CELP SSBP1 MEF2A KLK12 WDR73 PLEK2
LRRC31 CD247 EIF4B SPRY1 EIF3H PCBP1 CNBP FCER2 KDM4A APOC4 WDR43 TSN B3GNT2 TBX3 AQR KCTD3 MRPS17 ZC3H15 COMMD3 TMC5 FPR3 SRP9 INTS7 RAG1 GALR3
GOLGA8A CEP97 PTPRN HADHA PDCD10 COX5A COPS2 UGT2A1 ENPP4 TKTL1 EML4 AVPR1B MTPAP ST6GAL1

Gene list: LN-405
